Organism: Canis lupus familiaris
Source: Gene Ontology annotations
Aspect: biological process
Evidence codes: IEA electronic annotation

Genes annotated directly (2):
- NR3C1 (nuclear receptor subfamily 3 group C member 1): involved in, IEA
- VPS54 (VPS54 subunit of GARP complex): involved in, IEA

Further genes annotated to more specific terms (10):
C1QA C5AR1 CLU CX3CR1 IFNG JAK2 PSEN1 TNF TYROBP ZFP91

GO term: neuroinflammatory response
The immediate defensive reaction by neural vertebrate tissue to infection or injury caused by chemical or physical agents.
Identifier: GO:0150076
Synonyms: nerve tissue inflammatory response; nervous tissue inflammatory response; neural tissue inflammatory response
Parent terms: is a inflammatory response
Child terms with annotated genes: glial cell activation (10)
